Set: GOBP_UV_DAMAGE_EXCISION_REPAIR
Species: Homo sapiens
Database: MSigDB 2026.2.Hs, GO biological process
Description: UV-damage excision repair
Exact source: GO:0070914

Members (12):
ACTR5, CUL4B, DDB1, DDB2, ERCC1, H2AC25, INO80, MC1R, POLD3, SIRT1, XPA, XPC
